Relations of Homo sapiens AQP10 in curated interaction databases, through Pathway Commons

AQP10 interacts with ARL13B (IntAct/BioGRID) [PMID 32296183]; CISD2 (IntAct/BioGRID) [PMID 32296183]; CREB3L1 (IntAct/BioGRID) [PMID 32296183]; CYBC1 (IntAct/BioGRID) [PMID 32296183]; ERGIC3 (IntAct/BioGRID) [PMID 32296183]; GPR152 (IntAct/BioGRID) [PMID 32296183]; GPR37L1 (IntAct/BioGRID) [PMID 32296183]; KIR2DL3 (IntAct/BioGRID) [PMID 32296183]; LMNA (BioGRID) [PMID 24623722]; LYVE1 (IntAct/BioGRID) [PMID 32296183]; MGST3 (IntAct/BioGRID) [PMID 32296183]; NEMP1 (IntAct/BioGRID) [PMID 32296183]; PGRMC2 (IntAct/BioGRID) [PMID 32296183]; PLP1 (IntAct/BioGRID) [PMID 32296183]; PVR (IntAct/BioGRID) [PMID 32296183]; SAR1A (IntAct/BioGRID) [PMID 32296183]; SCN3B (IntAct/BioGRID) [PMID 32296183]; SSMEM1 (IntAct/BioGRID) [PMID 32296183]; SYT2 (IntAct/BioGRID) [PMID 32296183]; TMEM167B (IntAct/BioGRID) [PMID 32296183].